Organism: Homo sapiens
Source: miEAA, miRTarBase mature

microRNAs (2):
- hsa-miR-124-3p
- hsa-miR-26b-5p

microRNA set: AAMDC
